Organism: Caenorhabditis elegans
Source: WormEnrichr library Coexpression Predicted GO Biological Process 2018
Set type: genes predicted for the term from their co-expression with genes already linked to it

Genes (153):
F17E9.3, mif-3, rpc-25, tsen-34, tag-344, marc-1, nkb-2, rpt-1, rnf-5, acl-13, fis-1, F37A4.5, crls-1, ubc-16, C11D2.7, ndab-2, exos-7, nxt-1, sftb-6, ubh-2, him-3, F52C12.2, mrps-21, snr-4, rheb-1,
mrps-2, C07H6.2, F49C12.11, ZK354.6, tmem-208, tomm-7, natb-1, snr-6, immp-2, D2045.5, emg-1, M05D6.1, T13F2.2, atp-5, djr-1.1, spe-10, trpp-5, fkb-2, scrm-7, psme-3, dnj-21, K06H7.8, elo-8, spe-5, arch-1,
sod-2, exo-3, rpn-6.2, F44E2.6, acl-9, fsn-1, snr-2, ttbk-2.1, rei-1, air-1, pas-6, frh-1, ZK507.3, spe-12, C49H3.4, blos-2, chin-1, cfim-1, rad-51, spcs-2, T27E9.2, dscc-1, taf-13, asg-1, ZK666.8,
ZK970.8, F38E1.3, F57B9.8, gtf-2H3, tdpt-1, mdt-20, clk-1, Y116A8C.30, Y74C10AL.2, serp-1.2, C34B2.3, mals-1, gtf-2H2C, znf-593, cks-1, lpd-8, C50F4.10, msp-38, dph-3, Y38H8A.4, tin-13, F41G3.5, rpb-9, rab-6.1, lmtr-2,
C43E11.9, sir-2.4, trpp-3, tbp-1, Y82E9BR.3, csn-5, his-74, F23C8.8, mrpl-10, lsm-6, mxl-1, marc-2, sao-1, pbs-4, atx-3, aos-1, coq-3, C06A8.6, JC8.4, mrps-11, rps-16, snr-3, ife-1, pbs-2, spe-6,
tac-1, trx-4, pfn-1, pbs-5, chk-1, cox-17, his-70, C47G2.3, C05C12.1, asfl-1, vps-22, par-5, sucl-2, coq-4, pas-1, mrpl-41, scrm-6, T05C12.1, idi-1, F33D11.7, psmd-9, K11C4.1, pbs-3, F45G2.9, mutd-1,
mrpl-23, rnp-4, tin-10

Gene list: regulation of cysteine-type endopeptidase activity involved in apoptotic process (GO:0043281)
